# DNA double-strand break processing

Organism: Macaca mulatta
Source: Gene Ontology annotations
Aspect: biological process
Evidence codes: IBA biological aspect of ancestor; IEA electronic annotation

The 5' to 3' exonucleolytic resection of the DNA at the site of the break to form a 3' single-strand DNA overhang.

Genes annotated directly (2):
- SMARCAD1 (SWI/SNF-related, matrix-associated actin-dependent regulator of chromatin, subfamily a, containing DEAD/H box 1): involved in, IBA; IEA
- SETMAR (SET domain and mariner transposase fusion gene): involved in, IBA; IEA

Genes annotated directly: involved in, IEA (8):
ATM, BLM, EXD2, MRE11, NBN, RAD50, SLC25A16, UBE2V2

Further genes annotated to more specific terms (7):
- C7H14orf39 (chromosome 7 C14orf39 homolog)
- HELQ (helicase, POLQ like)
- RAD52 (RAD52 homolog, DNA repair protein)
- RBBP8 (RB binding protein 8, endonuclease)
- RNF138 (ring finger protein 138)
- SLX4 (SLX4 structure-specific endonuclease subunit)
- SPO11 (SPO11 initiator of meiotic double strand breaks)

Identifier: GO:0000729
Parent terms: is a DNA metabolic process; part of double-strand break repair
Child terms with annotated genes: meiotic DNA double-strand break processing (2); DNA double-strand break processing involved in repair via single-strand annealing (5)
